# ceramide biosynthetic process (GO:0046513)

Organism: Drosophila melanogaster
Source: FlyEnrichr library GO Biological Process GeneRIF
Set type: genes linked to the term through PubMed papers that mention both

Genes (12):
- Gal (beta galactosidase)
- Gba1a (Glucocerebrosidase 1a)
- GstS1 (Glutathione S transferase S1)
- 192347
- htl (heartless)
- Acsl (Acyl-CoA synthetase long-chain)
- InR (Insulin-like receptor)
- Sap-r (Saposin-related)
- bchs (blue cheese)
- Sirt2 (Sirtuin 2)
- schlank (schlank)
- Gba1b (Glucocerebrosidase 1b)
